Structure: heart (part 7 of 12)
Species: Mus musculus
Database: Alliance of Genome Resources curated wild-type expression
Identifier: EMAPA:16105
Parent terms: is a organ; part of cardiovascular system; part of heart and pericardium
Child terms with annotated genes: cardiogenic plate (55); heart mesentery (34); primitive heart tube (579); sinus venosus (91); bulbus cordis (61); common atrial chamber (143); outflow tract (396); primitive ventricle (321); atrioventricular canal (202); heart atrium (1369); bulboventricular groove (4); endocardial cushion (222); heart ventricle (1559); bulboventricular region (14); bulbar cushion (11); endocardial tissue (62); heart valve (393); aortic sinus (1); endocardial tube (77); endocardial lining (261); cardiac jelly (12); cardiac muscle tissue (631); coronary vascular plexus (6); heart blood vessel (71); heart septum (148); impulse conducting system (40); heart mesenchyme (37); cardiac fibrous skeleton (1); cardiac interstitium (8); heart valve primordium (9); heart endothelium (29); secondary heart field (74); heart apex (21); primary heart field (14); heart trabecula (119); atrioventricular sulcus (10)
Aspect: anatomical structure
Further genes annotated only to more specific terms: 370

Genes expressed here, continued:
- Map4k1: (TS24, northern) PMID:9003777
- Map4k2: (TS28, RT-PCR)
- Map4k3: (TS22, RNA in situ) PMID:14681479
- Map4k4: (TS28, northern) PMID:9135144
- Map7: (TS28, western) PMID:9745708; (TS28, northern) PMID:9745708
- Mapk1: (TS28, RT-PCR); (TS22, western) PMID:9149902; 11 more
- Mapk10: (TS25, RNA in situ) PMID:8717339; (TS28, northern) PMID:8717339; 1 more
- Mapk14: (TS24, western) PMID:37067297; (TS28, western) PMID:26472072; 2 more
- Mapk3: (TS12, immunohistochemistry) PMID:12925581; (TS28, western) PMID:26472072; 10 more
- Mapk4: (TS28, western) PMID:20956558
- Mapk6: (TS28, western) PMID:20956558; (TS22, RNA in situ) PMID:14681479; 1 more
- Mapk7: (TS15, RNA in situ) PMID:12093914; (TS28, northern) PMID:12093914; 1 more
- Mapk8 (mitogen-activated protein kinase 8): (TS28, RT-PCR) PMID:15474087; (TS28, northern) PMID:10230788; 3 more
- Mapk8ip1: (TS28, northern) PMID:9235893
- Mapk8ip3: (TS28, western) PMID:10629060; (TS28, northern) PMID:10629060
- Mapk9: (TS28, northern) PMID:10230788; (TS28, RT-PCR) PMID:15474087
- Mapkap1: (TS28, knock-in reporter) PMID:24194600
- Mapkapk2: (TS28, RT-PCR); (TS28, knock-in reporter) PMID:24194600; 1 more
- Mapkbp1 (mitogen-activated protein kinase binding protein 1): (TS28, knock-in reporter) PMID:24194600
- Mapre1: (TS28, RT-PCR)
- Marchf2: (TS28, RT-PCR) PMID:15112104
- Marchf3: (TS28, knock-in reporter) PMID:24194600
- Marcksl1: (TS22, RNA in situ) PMID:14681479
- Mark3: (TS28, northern) PMID:8346215
- Mars1 (methionine-tRNA synthetase 1): (TS22, RNA in situ) PMID:14681479
- Mars2: (TS28, knock-in reporter) PMID:24194600
- Marveld1: (TS26, RT-PCR) PMID:28708243
- Mas1: (TS27, RT-PCR) PMID:7894489; (TS28, RNase protection) PMID:11798184
- Mast3: (TS28, knock-in reporter) PMID:24194600
- Mat2a: (TS28, RT-PCR) PMID:30265288
- Mat2b: (TS28, RT-PCR) PMID:30265288
- Matn1: (TS16, RT-PCR) PMID:11102754; (TS18, immunohistochemistry) PMID:11102754; 1 more
- Matn2: (TS18, immunohistochemistry) PMID:11102754
- Matn4: (TS28, RT-PCR) PMID:9771906; (TS28, northern) PMID:9771906; 1 more
- Matr3: (TS23, western) PMID:25574029; (TS19, RNA in situ) PMID:25574029; 10 more
- Max: (TS28, RT-PCR) PMID:10229200; (TS27, RT-PCR) PMID:10229200
- Maz: (TS17, RNA in situ) PMID:9986727; (TS22, RNA in situ) PMID:14681479
- Mb: (TS17, RT-PCR) PMID:12297045; (TS17, RT-PCR) PMID:21071677; 6 more
- Mbd5: (TS25, RT-PCR) PMID:25001218; (TS28, RT-PCR) PMID:25001218; 3 more
- Mbnl1: (TS14, RT-PCR) PMID:20009516; (TS28, western) PMID:22846424; 11 more
- Mbnl2 (muscleblind like splicing factor 2): (TS28, northern) PMID:12915312; (TS28, RT-PCR) PMID:19075228; 6 more
- Mbnl3: (TS28, northern) PMID:12915312
- Mboat7 (membrane bound O-acyltransferase domain containing 7): (TS28, knock-in reporter) PMID:24194600
- Mbp: (TS28, RT-PCR) PMID:17431699; (TS21, RT-PCR) PMID:17431699
- Mbtd1: (TS28, northern) PMID:21252303
- Mbtps2: (TS24, RT-PCR) PMID:19638226; (TS26, RT-PCR) PMID:19638226; 3 more
- Mc1r: (TS25, RNA in situ) PMID:29316344; (TS23, immunohistochemistry) PMID:29316344
- Mcc (mutated in colorectal cancers): (TS13, RNA in situ) PMID:22016184; (TS28, RT-PCR) PMID:22016184; 2 more
- Mccc1: (TS22, RNA in situ) PMID:14681479
- Mcl1: (TS28, RT-PCR)
- Mcm10: (TS28, RT-PCR) PMID:21693137
- Mcm3ap: (TS17, RNA in situ) PMID:12466854; (TS28, RT-PCR) PMID:12466854
- Mcm5: (TS21, northern) PMID:9601985; (TS28, northern) PMID:9601985; 1 more
- Mcm7: (TS28, RT-PCR); (TS22, RNA in situ) PMID:14681479
- Mcm9: (TS28, RT-PCR) PMID:21987787
- Mcoln1: (TS28, northern) PMID:11897010
- Mcrs1: (TS28, knock-in reporter) PMID:24194600
- Mcts2: (TS20, RT-PCR) PMID:24063864; (TS26, RT-PCR) PMID:24063864; 1 more
- Mcu: (TS21, western) PMID:30158529; (TS28, western) PMID:30158529; 1 more
- Mcur1: (TS21, western) PMID:30158529; (TS28, western) PMID:30158529; 1 more
- Mdfi: (TS19, RNA in situ) PMID:8797820
- Mdh1: (TS22, RNA in situ) PMID:14681479; (TS25, RT-PCR) PMID:27215380
- Mdh1b: (TS25, RT-PCR) PMID:27215380
- Mdh2: (TS22, RNA in situ) PMID:14681479; (TS22, RNA in situ) PMID:17626619; 1 more
- Mdk: (TS14, immunohistochemistry) PMID:7867507; (TS22, immunohistochemistry) PMID:7867507; 1 more
- Mdm2: (TS28, RT-PCR); (TS28, RT-PCR) PMID:8660994; 1 more
- Mdm4: (TS28, northern) PMID:8895579
- Mdp1: (TS28, knock-in reporter) PMID:24194600
- Me1: (TS28, RT-PCR) PMID:22154759; (TS22, RNA in situ) PMID:14681479; 3 more
- Me3: (TS22, RNA in situ) PMID:14681479
- Mea1: (TS28, RT-PCR)
- Meak7: (TS28, RT-PCR) PMID:26668325
- Mecom: (TS28, northern) PMID:1893871; (TS22, RNA in situ) PMID:14681479
- Mecp2: (TS28, northern) PMID:15780747; (TS28, northern) PMID:11809720; 6 more
- Med1: (TS28, northern) PMID:9325263
- Med11: (TS28, knock-in reporter) PMID:24194600
- Med13: (TS28, RT-PCR) PMID:19726871; (TS28, western) PMID:19726871
- Med14: (TS22, RNA in situ) PMID:14681479
- Med15 (mediator complex subunit 15): (TS20, RT-PCR) PMID:39379383; (TS23, RT-PCR) PMID:39379383; 4 more
- Med28 (mediator complex subunit 28): (TS12, RNA in situ) PMID:26445504; (TS13, RNA in situ) PMID:26445504; 3 more
- Mef2a: (TS15, immunohistochemistry) PMID:8817457; (TS17, immunohistochemistry) PMID:8817457; 15 more
- Mef2b: (TS28, northern) PMID:9443808; (TS20, RT-PCR) PMID:9443808; 4 more
- Mef2c: (TS20, western) PMID:30151366; (TS21, RT-PCR) PMID:38950288; 36 more
- Mef2d: (TS15, immunohistochemistry) PMID:8817457; (TS15, RT-PCR) PMID:9162005; 8 more
- Meg3: (TS26, RT-PCR) PMID:17959172; (TS26, RT-PCR) PMID:24375461; 4 more
- Megf10: (TS20, RT-PCR) PMID:19915564
- Megf11: (TS20, RT-PCR) PMID:19915564
- Megf8: (TS21, knock-in reporter) PMID:32203821; (TS17, knock-in reporter) PMID:32203821; 4 more
- Megf9: (TS28, northern) PMID:16981854
- Meioc: (TS28, RT-PCR) PMID:26742488; (TS21, RT-PCR) PMID:26742488
- Meis1: (TS28, northern) PMID:8950991; (TS28, knock-in reporter) PMID:24194600
- Meis2: (TS17, RNA in situ) PMID:9337137; (TS22, RNA in situ) PMID:14681479; 5 more
- Meis3: (TS28, northern) PMID:8950991
- Melk: (TS22, RNA in situ) PMID:14681479
- Meltf: (TS28, RT-PCR) PMID:15716025
- Memo1: (TS22, RNA in situ) PMID:14681479
- Men1 (multiple endocrine neoplasia 1): (TS28, northern) PMID:9893060; (TS28, northern) PMID:10341092; 4 more
- Meox1: (TS20, RT-PCR) PMID:17274974; (TS28, RT-PCR) PMID:28077597
- Meox2: (TS26, western) PMID:9118475; (TS26, western) PMID:8945939; 8 more
- Mepce: (TS28, knock-in reporter) PMID:24194600
- Mertk (MER proto-oncogene tyrosine kinase): (TS28, northern) PMID:7784083
- Mesd: (TS28, northern) PMID:11247670
- Mest: (TS20, northern) PMID:8884280; (TS20, RNA in situ) PMID:9502736; 9 more
- Met: (TS16, RNA in situ) PMID:8631159
- Metrn: (TS28, northern) PMID:18059000; (TS28, northern) PMID:15085178
- Mettl16: (TS28, knock-in reporter) PMID:24194600
- Mettl2: (TS22, RNA in situ) PMID:14681479
- Mettl22: (TS28, knock-in reporter) PMID:24194600
- Mff (mitochondrial fission factor): (TS23, RT-PCR) PMID:42090289
- Mfge8: (TS28, RT-PCR) PMID:15951990
- Mfn1: (TS28, western) PMID:26472072; (TS23, RT-PCR) PMID:42090289; 1 more
- Mfn2: (TS23, RT-PCR) PMID:42090289; (TS28, RT-PCR) PMID:19075228; 7 more
- Mfsd11: (TS28, RT-PCR) PMID:27272503
- Mfsd8: (TS28, knock-in reporter) PMID:24194600
- Mga: (TS20, knock-in reporter) PMID:29066359; (TS13, knock-in reporter) PMID:29066359; 3 more
- Mgat2: (TS22, RNA in situ) PMID:14681479
- Mgl2: (TS28, RT-PCR) PMID:12016228
- Mgp: (TS22, RNA in situ) PMID:14681479; (TS28, RNase protection) PMID:7754814
- Mgrn1 (mahogunin, ring finger 1): (TS12, RNA in situ) PMID:17075880
- Mgst1: (TS22, RNA in situ) PMID:14681479
- Mgst3 (microsomal glutathione S-transferase 3): (TS22, RNA in situ) PMID:14681479
- Mhrt: (TS26, RT-PCR) PMID:25119045; (TS18, RT-PCR) PMID:25119045; 3 more
- Mia3: (TS20, RNA in situ) PMID:15183315
- Mib1: (TS21, western) PMID:23314057; (TS28, northern) PMID:16061358
- Mib2: (TS28, northern) PMID:15824097; (TS28, northern) PMID:17987667
- Micu1: (TS27, immunohistochemistry) PMID:30158529; (TS27, western) PMID:30158529; 7 more
- Mid1: (TS15, RT-PCR) PMID:26788540; (TS17, RT-PCR) PMID:26788540; 5 more
- Mid2: (TS17, RNA in situ) PMID:10400986; (TS17, RNA in situ) PMID:26788540; 7 more
- Midn: (TS19, RNA in situ) PMID:10974535; (TS28, northern) PMID:10974535
- Mif: (TS22, RNA in situ) PMID:14681479
- Mif4gd: (TS28, knock-in reporter) PMID:24194600
- Mims2: (TS15, RNA in situ) PMID:17462595; (TS28, RT-PCR) PMID:30366982
- Mindy3: (TS22, RT-PCR) PMID:19075228; (TS26, RT-PCR) PMID:19075228; 2 more
- Mipep: (TS28, RT-PCR) PMID:27166947
- Mir106b: (TS28, RT-PCR) PMID:17597072
- Mir124a-1: (TS28, RT-PCR) PMID:17462994
- Mir125b-1: (TS22, RNA in situ) PMID:21643937; (TS28, northern) PMID:19726871
- Mir125b-2: (TS28, northern) PMID:19726871; (TS22, RNA in situ) PMID:21643937
- Mir126a: (TS28, RT-PCR) PMID:24562769; (TS28, northern) PMID:18694565; 1 more
- Mir127: (TS20, RT-PCR) PMID:39382697
- Mir128-1: (TS28, RT-PCR) PMID:29453456; (TS26, RT-PCR) PMID:29453456; 2 more
- Mir128-2: (TS26, RT-PCR) PMID:29453456; (TS27, RT-PCR) PMID:29453456; 2 more
- Mir130a: (TS19, RT-PCR) PMID:19582148; (TS21, RT-PCR) PMID:19582148; 4 more
- Mir130b: (TS28, RT-PCR) PMID:37933895; (TS27, RT-PCR) PMID:37933895; 3 more
- Mir133a-1: (TS27, RT-PCR) PMID:21379568; (TS26, RT-PCR) PMID:21379568; 3 more
- Mir133a-2: (TS28, RT-PCR) PMID:29511336; (TS28, northern) PMID:19726871
- Mir133b: (TS28, northern) PMID:19726871
- Mir151: (TS28, RT-PCR) PMID:17597072
- Mir154: (TS26, northern) PMID:37553261
- Mir17: (TS21, RT-PCR) PMID:21660949; (TS23, RT-PCR) PMID:21660949; 1 more
- Mir18: (TS28, RT-PCR) PMID:21660949; (TS23, RT-PCR) PMID:21660949; 1 more
- Mir181c: (TS28, RT-PCR) PMID:17597072
- Mir185: (TS28, RT-PCR) PMID:17597072
- Mir194-1: (TS28, RT-PCR) PMID:17597072
- Mir194-2: (TS28, RT-PCR) PMID:17597072
- Mir199a-1: (TS22, RNA in situ) PMID:21643937
- Mir199a-2: (TS22, RNA in situ) PMID:21643937
- Mir19a: (TS23, RT-PCR) PMID:21660949; (TS27, RT-PCR) PMID:29664809; 4 more
- Mir19b-1: (TS28, RT-PCR) PMID:21660949; (TS28, RT-PCR) PMID:29664809; 4 more
- Mir19b-2: (TS21, RT-PCR) PMID:21660949; (TS23, RT-PCR) PMID:21660949; 4 more
- Mir1a-1: (TS28, northern) PMID:19726871; (TS17, RNA in situ) PMID:20558326; 4 more
- Mir1a-2: (TS17, RNA in situ) PMID:20558326; (TS28, northern) PMID:19726871; 3 more
- Mir1b: (TS28, northern) PMID:19726871
- Mir208a: (TS27, northern) PMID:19922871; (TS27, northern) PMID:19726871; 5 more
- Mir208b: (TS24, northern) PMID:19726871; (TS28, northern) PMID:19726871; 3 more
- Mir20a: (TS23, RT-PCR) PMID:21660949; (TS28, RT-PCR) PMID:21660949; 1 more
- Mir211: (TS28, RT-PCR) PMID:17597072
- Mir214: (TS28, RT-PCR) PMID:20534588
- Mir216a: (TS22, RT-PCR) PMID:30553885; (TS28, RT-PCR) PMID:30553885; 2 more
- Mir219a-1: (TS28, RT-PCR) PMID:17597072
- Mir219a-2: (TS28, RT-PCR) PMID:17597072
- Mir223hg: (TS28, RT-PCR) PMID:29716997
- Mir23a: (TS28, RT-PCR) PMID:22771720
- Mir25: (TS28, RT-PCR) PMID:17597072
- Mir27a: (TS28, RT-PCR) PMID:21149577; (TS24, RT-PCR) PMID:21149577; 1 more
- Mir27b: (TS17, RNA in situ) PMID:19666532
- Mir29a: (TS28, northern) PMID:19726871
- Mir3099: (TS28, RT-PCR) PMID:21466694
- Mir31 (microRNA 31): (TS28, RT-PCR) PMID:17597072
- Mir320: (TS28, RT-PCR) PMID:17597072
- Mir322: (TS15, RT-PCR) PMID:36929003; (TS17, RT-PCR) PMID:36929003; 8 more
- Mir335: (TS15, RNA in situ) PMID:24449834; (TS28, RT-PCR) PMID:17597072; 1 more
- Mir344b: (TS28, RT-PCR) PMID:27034842
- Mir344c: (TS28, RT-PCR) PMID:27034842
- Mir351: (TS21, RT-PCR) PMID:36929003; (TS28, RT-PCR) PMID:36929003; 4 more
- Mir370 (microRNA 370): (TS23, RNA in situ) PMID:23399934; (TS23, RT-PCR) PMID:23399934
- Mir375: (TS28, RT-PCR) PMID:20584986
- Mir449a: (TS28, RT-PCR) PMID:24982181
- Mir450b: (TS26, northern) PMID:37553261
- Mir484 (microRNA 484): (TS28, RT-PCR) PMID:37933895; (TS25, RT-PCR) PMID:37933895; 3 more
- Mir485: (TS26, northern) PMID:37553261
- Mir486: (TS28, northern) PMID:20142475
- Mir499: (TS28, northern) PMID:19922871; (TS27, northern) PMID:19922871; 1 more
- Mir503: (TS19, RT-PCR) PMID:36929003; (TS17, RT-PCR) PMID:36929003; 8 more
- Mir503hg: (TS15, RT-PCR) PMID:36929003; (TS19, RT-PCR) PMID:36929003; 6 more
- Mir543: (TS26, northern) PMID:37553261
- Mir675: (TS28, RT-PCR) PMID:24532688
- Mir7-1: (TS28, northern) PMID:29887379; (TS28, RT-PCR) PMID:17597072
- Mir7-2: (TS28, RT-PCR) PMID:17597072; (TS28, northern) PMID:29887379
- Mir9-1: (TS28, RT-PCR) PMID:17597072
- Mir9-2: (TS28, RT-PCR) PMID:17597072
- Mir9-2hg: (TS28, RT-PCR) PMID:29716997
- Mir9-3: (TS28, RT-PCR) PMID:17597072
- Mir92-1: (TS28, RT-PCR) PMID:17597072; (TS28, RT-PCR) PMID:21660949; 2 more
- Mir92-2: (TS28, RT-PCR) PMID:17597072
- Mirc35hg: (TS28, RT-PCR) PMID:28819115
- Mirc6: (TS28, RT-PCR) PMID:29337408
- Mirg (miRNA containing gene): (TS23, RT-PCR) PMID:22033866; (TS28, northern) PMID:19194500; 5 more
- Mis18a: (TS17, RNA in situ) PMID:12466854; (TS28, RT-PCR) PMID:12466854
- Mitf: (TS28, RT-PCR) PMID:12652657; (TS28, RT-PCR); 3 more
- Mki67: (TS24, immunohistochemistry) PMID:40602408; (TS24, immunohistochemistry) PMID:28698371; 21 more
- Mkln1: (TS22, RNA in situ) PMID:17049906; (TS20, RNA in situ) PMID:17049906
- Mknk1: (TS28, northern) PMID:9155017
- Mknk2: (TS28, northern) PMID:9155017
- Mkrn1: (TS28, northern) PMID:10843807
- Mlf1 (myeloid leukemia factor 1): (TS28, western) PMID:15116101; (TS24, RT-PCR) PMID:40602408; 1 more
- Mlh1: (TS28, knock-in reporter) PMID:24194600
- Mllt3: (TS13, knock-in reporter) PMID:19000783; (TS28, RT-PCR) PMID:11439343
- Mllt6: (TS24, knock-in reporter) PMID:21170927; (TS28, RT-PCR) PMID:21170927; 1 more
- Mlph: (TS28, northern) PMID:11504925; (TS28, RT-PCR) PMID:12221080
- Mlx: (TS28, knock-in reporter) PMID:24194600
- Mlxipl: (TS22, RNA in situ) PMID:11230181
- Mlycd: (TS26, RT-PCR) PMID:27694478; (TS27, RT-PCR) PMID:27694478
- Mmaa: (TS20, RNA in situ) PMID:23022071; (TS19, RNA in situ) PMID:23022071; 1 more
- Mmab: (TS20, RNA in situ) PMID:23022071; (TS19, RNA in situ) PMID:23022071; 1 more
- Mmachc: (TS19, RNA in situ) PMID:21536470
- Mmadhc: (TS19, RNA in situ) PMID:21536470
- Mmd: (TS28, RT-PCR) PMID:28077597; (TS28, RT-PCR) PMID:18769639
- Mmd2: (TS28, RT-PCR) PMID:18769639; (TS28, northern) PMID:18769639
- Mmgt2 (membrane magnesium transporter 2): (TS28, knock-in reporter) PMID:24194600
- Mmp14: (TS17, RT-PCR) PMID:10433819; (TS27, northern) PMID:9648071; 3 more
- Mmp15: (TS22, RNA in situ) PMID:14681479; (TS28, knock-in reporter) PMID:24194600
- Mmp16: (TS28, knock-in reporter); (TS28, RT-PCR)
- Mmp17: (TS17, RT-PCR) PMID:28926609; (TS22, RT-PCR) PMID:28926609; 3 more
- Mmp19: (TS28, northern) PMID:11092553
- Mmp2: (TS28, RNA in situ) PMID:1373140; (TS28, northern) PMID:8743942; 1 more
- Mmp21: (TS28, RT-PCR) PMID:14691307
- Mmp23: (TS28, RT-PCR) PMID:10471791
- Mmp25: (TS28, immunohistochemistry) PMID:20809987
- Mmp28: (TS16, immunohistochemistry) PMID:17823957; (TS20, immunohistochemistry) PMID:17823957
- Mmp9: (TS23, RNA in situ) PMID:8563023; (TS20, RT-PCR) PMID:35159350; 6 more
- Mmut: (TS19, RNA in situ) PMID:23022071; (TS20, RNA in situ) PMID:23022071; 1 more
- Mnat1: (TS28, RT-PCR)
- Mob2: (TS28, knock-in reporter) PMID:24194600
- Mocs2: (TS28, western) PMID:27138983; (TS28, RT-PCR) PMID:27138983
- Mok: (TS28, northern)
- Morc2a (microrchidia 2A): (TS28, knock-in reporter) PMID:24194600
- Morc3: (TS17, RNA in situ) PMID:12466854; (TS28, RT-PCR) PMID:12466854
- Morf4l1: (TS24, western) PMID:15798182; (TS26, western) PMID:15798182
- Mosmo: (TS21, RNA in situ) PMID:34486668
- Mov10l1: (TS15, RT-PCR) PMID:12093914; (TS15, northern) PMID:12754203; 4 more
- Mpc1 (mitochondrial pyruvate carrier 1): (TS25, western) PMID:27215380; (TS28, western) PMID:27176894; 5 more
- Mpc2: (TS27, western) PMID:27215380; (TS25, western) PMID:27215380; 4 more
- Mpg: (TS28, RT-PCR) PMID:11062720; (TS28, northern) PMID:8838797; 1 more
- Mpzl1: (TS28, RT-PCR) PMID:17440960; (TS20, immunohistochemistry) PMID:17440960
- Mrap: (TS24, RNA in situ) PMID:12036298
- Mras: (TS28, western) PMID:16980617
- Mrc2: (TS28, northern) PMID:8702911
- Mreg: (TS28, northern) PMID:15550542
- Mrm3: (TS28, knock-in reporter) PMID:24194600
- Mrpl1: (TS28, RT-PCR) PMID:32987154
- Mrpl10: (TS28, RT-PCR) PMID:32987154
- Mrpl11: (TS28, RT-PCR) PMID:32987154
- Mrpl12: (TS28, RT-PCR) PMID:32987154
- Mrpl13: (TS28, RT-PCR) PMID:32987154
- Mrpl14: (TS28, RT-PCR) PMID:32987154
- Mrpl15: (TS28, RT-PCR) PMID:32987154
- Mrpl16: (TS28, RT-PCR) PMID:32987154
- Mrpl17: (TS28, RT-PCR) PMID:32987154
- Mrpl18: (TS28, knock-in reporter) PMID:24194600; (TS28, RT-PCR) PMID:32987154
- Mrpl19: (TS28, RT-PCR) PMID:32987154
- Mrpl2: (TS28, RT-PCR) PMID:32987154
- Mrpl20: (TS28, RT-PCR) PMID:32987154
- Mrpl21: (TS28, RT-PCR) PMID:32987154
- Mrpl22 (mitochondrial ribosomal protein L22): (TS28, knock-in reporter) PMID:24194600; (TS28, RT-PCR) PMID:32376682; 1 more
- Mrpl23: (TS28, RT-PCR) PMID:9344651; (TS28, RT-PCR) PMID:32987154; 3 more
- Mrpl24: (TS28, RT-PCR) PMID:32987154
- Mrpl27: (TS28, RT-PCR) PMID:32987154
- Mrpl28 (mitochondrial ribosomal protein L28): (TS28, RT-PCR) PMID:32987154
- Mrpl3: (TS28, RT-PCR) PMID:32987154; (TS28, RT-PCR) PMID:32376682
- Mrpl30: (TS28, RT-PCR) PMID:32987154
- Mrpl32: (TS28, RT-PCR) PMID:32987154
- Mrpl33: (TS28, RT-PCR) PMID:32987154; (TS28, knock-in reporter) PMID:24194600
- Mrpl34: (TS28, RT-PCR) PMID:32987154
- Mrpl35: (TS28, RT-PCR) PMID:32987154
- Mrpl36: (TS28, RT-PCR) PMID:32987154
- Mrpl37 (mitochondrial ribosomal protein L37): (TS28, RT-PCR) PMID:32987154
- Mrpl38: (TS28, RT-PCR) PMID:32987154
- Mrpl39 (mitochondrial ribosomal protein L39): (TS17, RNA in situ) PMID:12466854; (TS28, RT-PCR) PMID:12466854; 1 more
- Mrpl4 (mitochondrial ribosomal protein L4): (TS28, RT-PCR) PMID:32987154
- Mrpl40: (TS28, RT-PCR) PMID:14614146; (TS28, RT-PCR) PMID:32987154; 1 more
- Mrpl41: (TS28, RT-PCR) PMID:32987154
- Mrpl42 (mitochondrial ribosomal protein L42): (TS28, RT-PCR) PMID:32987154
- Mrpl43: (TS28, RT-PCR) PMID:32987154
- Mrpl44: (TS28, RT-PCR) PMID:32987154; (TS28, RT-PCR) PMID:32376682
- Mrpl45: (TS28, RT-PCR) PMID:32987154
- Mrpl46: (TS28, RT-PCR) PMID:32987154
- Mrpl47 (mitochondrial ribosomal protein L47): (TS28, RT-PCR) PMID:32987154; (TS28, knock-in reporter) PMID:24194600
- Mrpl48: (TS28, RT-PCR) PMID:32987154
- Mrpl49: (TS28, RT-PCR) PMID:32987154
- Mrpl50: (TS28, RT-PCR) PMID:32987154
- Mrpl51: (TS28, RT-PCR) PMID:32987154; (TS28, knock-in reporter) PMID:24194600
- Mrpl52: (TS28, RT-PCR) PMID:32987154
- Mrpl53 (mitochondrial ribosomal protein L53): (TS28, RT-PCR) PMID:32987154
- Mrpl54: (TS28, RT-PCR) PMID:32987154
- Mrpl55: (TS28, RT-PCR) PMID:32987154
- Mrpl57: (TS28, RT-PCR) PMID:32987154
- Mrpl58: (TS28, RT-PCR) PMID:32987154; (TS28, knock-in reporter) PMID:24194600
- Mrpl9: (TS28, RT-PCR) PMID:32987154
- Mrps10: (TS28, RT-PCR) PMID:32987154
- Mrps11: (TS28, RT-PCR) PMID:32987154
- Mrps12: (TS28, RT-PCR) PMID:32987154
- Mrps14: (TS28, RT-PCR) PMID:32987154
- Mrps15: (TS28, RT-PCR) PMID:32987154
- Mrps16: (TS28, RT-PCR) PMID:32987154; (TS28, RT-PCR) PMID:27166947
- Mrps17: (TS28, RT-PCR) PMID:32987154
- Mrps18a: (TS28, RT-PCR) PMID:32987154
- Mrps18b: (TS28, RT-PCR) PMID:32987154
- Mrps18c: (TS28, RT-PCR) PMID:32376682; (TS28, RT-PCR) PMID:32987154; 1 more
- Mrps2: (TS28, RT-PCR) PMID:32987154
- Mrps21 (mitochondrial ribosomal protein S21): (TS28, RT-PCR) PMID:32987154
- Mrps22: (TS28, RT-PCR) PMID:32987154; (TS28, RT-PCR) PMID:32376682; 1 more
- Mrps23: (TS28, RT-PCR) PMID:32987154
- Mrps24: (TS28, RT-PCR) PMID:32987154
- Mrps25: (TS28, RT-PCR) PMID:32987154; (TS28, knock-in reporter) PMID:24194600
- Mrps26: (TS28, RT-PCR) PMID:32987154
- Mrps27 (mitochondrial ribosomal protein S27): (TS28, RT-PCR) PMID:32987154
- Mrps28: (TS28, RT-PCR) PMID:32987154
- Mrps30: (TS28, RT-PCR) PMID:32987154
- Mrps31: (TS28, RT-PCR) PMID:32987154
- Mrps33: (TS28, northern) PMID:10217254; (TS28, RT-PCR) PMID:32987154
- Mrps34: (TS28, RT-PCR) PMID:32987154
- Mrps35: (TS28, RT-PCR) PMID:32987154
- Mrps5: (TS28, RT-PCR) PMID:32987154
- Mrps6: (TS17, RNA in situ) PMID:12466854; (TS28, RT-PCR) PMID:32987154; 1 more
- Mrps7: (TS28, RT-PCR) PMID:32987154
- Mrps9: (TS28, RT-PCR) PMID:32987154
- Mrtfa: (TS15, RT-PCR) PMID:12867591; (TS17, RT-PCR) PMID:16204380; 1 more
- Mrtfb: (TS16, knock-in reporter) PMID:17183527; (TS13, knock-in reporter) PMID:15951419; 4 more
- Ms4a1: (TS28, RT-PCR)
- Msh2: (TS27, northern) PMID:8812455
- Msh4: (TS28, northern) PMID:11178747; (TS28, RT-PCR) PMID:15527976
- Msh5: (TS28, RT-PCR) PMID:10556423
- Msh6: (TS27, northern) PMID:8812455
- Msi2: (TS28, northern) PMID:11588182
- Msln: (TS28, northern) PMID:10733593
- Mslnl: (TS23, RNA in situ) PMID:21267068
- Msn: (TS28, knock-in reporter) PMID:24194600
- Msra: (TS28, western) PMID:24191262
- Msrb1: (TS28, western) PMID:24191262
- Msrb2: (TS28, western) PMID:24191262
- Msrb3 (methionine sulfoxide reductase B3): (TS28, western) PMID:24191262; (TS23, RNA in situ) PMID:21267068
- Mstn (myostatin): (TS28, western) PMID:19726871; (TS28, RT-PCR) PMID:19726871
- Msx1: (TS21, RNA in situ) PMID:1361374; (TS15, RT-PCR) PMID:20960543; 10 more
- Msx2: (TS15, RT-PCR) PMID:10021345; (TS19, RNA in situ) PMID:9207129; 2 more
- mt-Atp6 (ATP synthase 6, mitochondrial): (TS20, western) PMID:35237793; (TS22, RNA in situ) PMID:14681479; 2 more
- mt-Atp8: (TS28, western) PMID:9500544
- mt-Co1: (TS28, northern) PMID:11585841; (TS28, northern) PMID:9500544; 4 more
- mt-Co2: (TS21, western) PMID:33913477; (TS19, western) PMID:33913477; 11 more
- mt-Co3: (TS22, RNA in situ) PMID:14681479
- mt-Nd1: (TS17, immunohistochemistry) PMID:35237793; (TS20, western) PMID:35237793
- mt-Nd2: (TS28, RT-PCR) PMID:27166947
- mt-Nd3: (TS28, RT-PCR)
- mt-Nd5: (TS28, northern) PMID:9500544
- mt-Rnr2: (TS16, RT-PCR) PMID:9685670; (TS14, RT-PCR) PMID:9685670; 1 more
- Mt1: (TS21, RT-PCR) PMID:22819979; (TS28, RT-PCR) PMID:27914912; 2 more
- Mtap: (TS22, RNA in situ) PMID:14681479
- Mtcl3: (TS22, RNA in situ) PMID:14681479
- Mtcp1: (TS28, RT-PCR)
- Mterf4: (TS20, RT-PCR) PMID:22214595; (TS17, RNA in situ) PMID:22214595; 3 more
- Mtf1: (TS28, knock-in reporter) PMID:24194600
- Mtf2: (TS28, northern) PMID:17266133
- Mtfr2: (TS23, RT-PCR) PMID:20568109; (TS28, RT-PCR) PMID:20568109
- Mthfd1: (TS15, RNA in situ) PMID:15342116; (TS28, RT-PCR) PMID:24733394; 1 more
- Mthfd1l: (TS17, knock-in reporter) PMID:23267094; (TS28, RT-PCR) PMID:24733394; 2 more
- Mthfd2: (TS19, RT-PCR) PMID:36539111; (TS28, RT-PCR) PMID:24733394; 3 more
- Mthfd2l: (TS28, RT-PCR) PMID:24733394
- Mthfr: (TS22, RNA in situ) PMID:14681479
- Mthfsl: (TS28, knock-in reporter) PMID:24194600
- Mtln (mitoregulin): (TS27, RT-PCR) PMID:39163918; (TS27, western) PMID:39163918; 4 more
- Mtmr1: (TS27, RT-PCR) PMID:19075228; (TS22, RT-PCR) PMID:19075228; 6 more
- Mtmr2: (TS28, RT-PCR); (TS28, knock-in reporter)
- Mtmr3: (TS26, RT-PCR) PMID:19075228; (TS28, knock-in reporter) PMID:24194600; 3 more
- Mtmr6: (TS22, RNA in situ) PMID:14681479
- Mtor: (TS28, RT-PCR) PMID:28077597; (TS28, western) PMID:22403008; 2 more
- Mtpn: (TS22, RNA in situ) PMID:14681479
- Mtrr: (TS28, RT-PCR) PMID:17369066; (TS28, western) PMID:17369066
- Mtss1: (TS20, RNA in situ) PMID:12482861; (TS28, northern) PMID:12482861; 1 more
- Mtss2: (TS28, northern) PMID:18413296; (TS28, RNA in situ) PMID:18413296
- Mtus1: (TS15, RNA in situ) PMID:24288149; (TS14, RT-PCR) PMID:24288149; 9 more
- Mtus2: (TS23, RNA in situ) PMID:21267068; (TS28, northern) PMID:19806667; 3 more
- Muc16 (mucin 16): (TS28, RT-PCR) PMID:18637025
- Mupc: (TS22, RNA in situ) PMID:14681479
- Mx2: (TS17, RNA in situ) PMID:12466854
- Mxd1: (TS28, northern) PMID:7896882
- Mxi1: (TS27, RNase protection) PMID:15467743; (TS28, RNase protection) PMID:15467743
- Myadm: (TS28, northern) PMID:10733104
- Myb: (TS20, RT-PCR) PMID:10529424
- Mybl1: (TS28, northern) PMID:7813437
- Mybl2: (TS28, northern) PMID:8808690
- Mybpc3: (TS22, RNA in situ) PMID:14681479; (TS28, northern) PMID:9440712; 2 more
- Mybph: (TS17, RT-PCR) PMID:27166947
- Myc: (TS28, RT-PCR) PMID:10229200; (TS20, RNA in situ) PMID:8287798; 5 more
- Mycn: (TS17, RNA in situ) PMID:8287798; (TS15, RT-PCR) PMID:10021345; 13 more
- Myf5: (TS15, RT-PCR) PMID:27166947
- Myf6: (TS15, RT-PCR) PMID:27166947
- Myg1: (TS28, RT-PCR) PMID:19014353
- Myh10 (myosin, heavy polypeptide 10, non-muscle): (TS19, immunohistochemistry) PMID:9842715; (TS26, western) PMID:9356462; 4 more
- Myh11: (TS26, RT-PCR) PMID:15331365; (TS28, RT-PCR) PMID:16537907; 1 more
- Myh14: (TS28, RT-PCR) PMID:19240025; (TS28, RT-PCR) PMID:14594953
- Myh6: (TS19, RT-PCR) PMID:17192267; (TS28, northern) PMID:11238910; 43 more
- Myh7: (TS17, RNA in situ) PMID:11238910; (TS26, RT-PCR) PMID:36877136; 41 more
- Myh7b: (TS17, RNA in situ) PMID:19922871; (TS23, RNA in situ) PMID:19922871; 5 more
- Myh9: (TS14, immunohistochemistry) PMID:9842715; (TS19, immunohistochemistry) PMID:9842715
- Myl1: (TS28, RNase protection) PMID:8754853; (TS28, RT-PCR) PMID:7721942; 5 more
- Myl2: (TS12, RNA in situ) PMID:8506363; (TS12, RNA in situ) PMID:16680724; 42 more
- Myl3: (TS17, RNA in situ) PMID:11238910; (TS19, RNA in situ) PMID:11238910; 2 more
- Myl4: (TS19, RNA in situ) PMID:9689582; (TS19, RNA in situ) PMID:11238910; 9 more
- Myl6: (TS28, RT-PCR)
- Myl7: (TS15, RNA in situ) PMID:9171826; (TS18, RNA in situ) PMID:9811571; 22 more
- Myl9: (TS26, RT-PCR) PMID:39682078
- Mylip: (TS22, RNA in situ) PMID:14681479; (TS28, knock-in reporter) PMID:24194600
- Mylk: (TS28, northern) PMID:11029314; (TS28, RT-PCR) PMID:11029314; 6 more
- Myo10: (TS28, northern) PMID:10799329
- Myo15a: (TS28, northern) PMID:9703981
- Myo18a: (TS28, RT-PCR) PMID:28077597; (TS28, western) PMID:30737279; 2 more
- Myo18b: (TS28, northern) PMID:12547197; (TS27, RT-PCR) PMID:36877136
- Myo1f: (TS28, RT-PCR) PMID:15112104
- Myo5a: (TS28, RT-PCR) PMID:28077597
- Myo5b: (TS28, RT-PCR) PMID:28077597
- Myo6: (TS28, RT-PCR) PMID:28077597
- Myo9a: (TS24, RT-PCR) PMID:40602408; (TS28, northern) PMID:10409426; 1 more
- Myo9b: (TS28, RT-PCR) PMID:10580159
- Myoc: (TS28, northern) PMID:10320784
- Myocd: (TS28, northern) PMID:12640126; (TS28, northern) PMID:11439182; 16 more
- Myod1: (TS15, RT-PCR) PMID:27166947
- Myog: (TS15, RNA in situ) PMID:15520282; (TS15, RT-PCR) PMID:27166947; 5 more
- Myom1: (TS27, western) PMID:10744711; (TS28, RT-PCR) PMID:40602408; 18 more
- Myom2: (TS20, RT-PCR) PMID:18177667; (TS17, RT-PCR) PMID:18177667; 2 more
- Myom3: (TS17, RT-PCR) PMID:27166947
- Myoparr (myogenin promoter-associated myogenic regulatory antisense lncRNA): (TS22, RT-PCR) PMID:30622218
- Myorg (myogenesis regulating glycosidase (putative)): (TS28, knock-in reporter) PMID:24194600
- Myot (myotilin): (TS14, RNA in situ) PMID:11335118; (TS16, immunohistochemistry) PMID:11335118; 2 more
- Myoz1: (TS15, RNA in situ) PMID:11114196; (TS20, RNA in situ) PMID:11114196
- Myoz2: (TS15, RNA in situ) PMID:11114196; (TS28, northern) PMID:11114196; 1 more
- Myoz3: (TS28, RT-PCR) PMID:28077597
- Mypn: (TS28, RT-PCR) PMID:21441919
- Mypop: (TS28, RT-PCR) PMID:15615774
- Myrip: (TS28, RT-PCR) PMID:12221080
- Myzap: (TS27, RNA in situ) PMID:20093627; (TS27, western) PMID:20093627; 2 more
- Naa10: (TS28, RT-PCR) PMID:34355692
- Naa12: (TS28, RT-PCR) PMID:34355692
- Naa15: (TS28, RT-PCR) PMID:34355692; (TS28, northern) PMID:11297529
- Naa20: (TS28, western) PMID:22101279
- Naa25: (TS28, western) PMID:22101279
- Nabp1: (TS28, RT-PCR) PMID:23459151
- Nabp2 (nucleic acid binding protein 2): (TS28, RT-PCR) PMID:23459151
- Naca (nascent polypeptide-associated complex alpha polypeptide): (TS17, RT-PCR) PMID:21071677; (TS13, RNA in situ) PMID:21071677; 4 more
- Nae1: (TS27, RT-PCR) PMID:36662623
- Nagk: (TS28, northern) PMID:10824116
- Naip1: (TS28, RT-PCR); (TS28, RT-PCR) PMID:11030753
- Naip2: (TS28, RT-PCR) PMID:11030753
- Naip4: (TS28, RT-PCR) PMID:11030753
- Naip5: (TS28, RT-PCR) PMID:11030753
- Naip6 (NLR family, apoptosis inhibitory protein 6): (TS28, RT-PCR) PMID:11030753
- Nanog: (TS28, RT-PCR) PMID:15108323
- Nap1l1: (TS27, RT-PCR) PMID:24648372; (TS27, western) PMID:24648372; 6 more
- Nap1l4: (TS23, RT-PCR) PMID:9618174
- Nap1l5: (TS22, RT-PCR) PMID:20168089
- Nars1: (TS22, RNA in situ) PMID:14681479
- Nat1: (TS19, immunohistochemistry) PMID:9839355; (TS28, knock-in reporter) PMID:24194600
- Nat2: (TS27, knock-in reporter) PMID:15872051; (TS28, western) PMID:15872051; 1 more
- Nat8l: (TS28, RT-PCR) PMID:21454531
- Nav1: (TS21, RNA in situ) PMID:15797708; (TS23, RNA in situ) PMID:15797708; 1 more
- Nav2: (TS15, RNA in situ) PMID:15158073; (TS13, RNA in situ) PMID:15158073; 1 more
- Naxe: (TS28, knock-in reporter) PMID:24194600
- Nbea: (TS28, RT-PCR) PMID:15071111
- Nbl1: (TS28, RNase protection) PMID:9831647
- Nbn: (TS28, northern) PMID:10640816; (TS28, northern) PMID:10915761
- Nbr1: (TS28, knock-in reporter) PMID:24194600; (TS26, western) PMID:21185285; 6 more
- Ncald: (TS28, knock-in reporter) PMID:24194600
- Ncam1: (TS21, knock-in reporter) PMID:9482932; (TS15, immunohistochemistry) PMID:8176756; 5 more
- Ncam2: (TS22, RNA in situ) PMID:14681479
- Ncapg2 (non-SMC condensin II complex, subunit G2): (TS28, RT-PCR) PMID:17540781
- Ncbp3: (TS28, knock-in reporter) PMID:24194600
- Nck1: (TS28, western) PMID:12808099; (TS28, northern) PMID:9737977
- Nck2: (TS28, northern) PMID:9737977; (TS28, western) PMID:12808099
- Nckap1: (TS28, RT-PCR) PMID:19015308
- Nckap1l: (TS28, RT-PCR) PMID:19015308
- Ncoa2: (TS28, northern) PMID:19043588; (TS28, northern) PMID:8643509; 1 more
- Ncoa4: (TS28, western) PMID:20354146; (TS17, western) PMID:40468068; 3 more
- Ncoa5: (TS25, northern) PMID:11113208
- Ncoa7: (TS28, RT-PCR) PMID:26668325; (TS15, RT-PCR) PMID:32035085
- Ncor2: (TS21, RNA in situ) PMID:10097068; (TS22, RT-PCR) PMID:19075228; 3 more
- Ncs1: (TS28, western) PMID:21737792; (TS22, western) PMID:21737792
- Nde1: (TS26, northern) PMID:11163258; (TS28, northern) PMID:11163258
